Organism: Homo sapiens
Source: Probes & Drugs

Targets (11):
- HDAC5 (histone deacetylase 5): cellular pActivity 5.52
- HDAC7 (histone deacetylase 7): cellular pActivity 5.52
- HDAC4 (histone deacetylase 4): cellular pActivity 5.52
- HDAC8 (histone deacetylase 8): cellular pActivity 5.52
- HDAC6 (histone deacetylase 6): cellular pActivity 5.52
- HDAC3 (histone deacetylase 3): biochemical pActivity 5.85
- HDAC2 (histone deacetylase 2): biochemical pActivity 6.05
- HDAC11 (histone deacetylase 11): cellular pActivity 5.52
- HDAC1 (histone deacetylase 1): biochemical pActivity 5.7
- HDAC9 (histone deacetylase 9): cellular pActivity 5.52
- HDAC10 (histone deacetylase 10): cellular pActivity 5.52

Compound: N-(2-aminophenyl)-4-methoxybenzamide
